fatty acid binding
Bos taurus, Gene Ontology annotations

Binding to a fatty acid, an aliphatic monocarboxylic acids liberated from naturally occurring fats and oils by hydrolysis.

Identifier: GO:0005504
Parent terms: is a lipid binding; is a monocarboxylic acid binding
Child terms with annotated genes: lipoic acid binding (1); long-chain fatty acid binding (11); leptomycin B binding (1)
Aspect: molecular function
Evidence codes: IBA biological aspect of ancestor; IDA direct assay; IEA electronic annotation; ISS sequence or structural similarity

Genes annotated directly (7):
- ACOX1 (acyl-CoA oxidase 1): enables, IEA; IBA
- ALB (albumin): enables, IEA; ISS
- FABP1 (fatty acid binding protein 1): enables, IBA; IEA
- FABP5 (fatty acid binding protein 5): enables, IBA; IEA
- FABP7 (fatty acid binding protein 7): enables, IDA PMID:2806261; IBA
- NDUFAB1 (NADH:ubiquinone oxidoreductase subunit AB1): enables, IDA PMID:16109413
- PMP2 (peripheral myelin protein 2): enables, ISS; IBA; IEA

Genes annotated directly: enables, IBA (9):
CRABP1, LOC101906939, RBP5, FABP12, FABP4, RBP1, ACOXL, FABP6, CRABP2

Genes annotated directly: enables, IEA (6):
FABP2 HNF4A ADH5 PTGDS ACOX3 LOC783879

Further genes annotated to more specific terms (11):
- FABP9 (fatty acid binding protein 9)
- FABP3 (fatty acid binding protein 3)
- PPARD (peroxisome proliferator activated receptor delta)
- AMT (aminomethyltransferase)
- PAEP (progestagen-associated endometrial protein)
- LOC132345588 (fatty acid-binding protein, heart-like)
- ALOX5AP (arachidonate 5-lipoxygenase activating protein)
- TMEM175 (transmembrane protein 175)
- ID3 (inhibitor of DNA binding 3)
- UCP1 (uncoupling protein 1)
- PRR7 (proline rich 7, synaptic)
